GO term: NAD+ synthase (glutamine-hydrolyzing) activity
Species: Candida albicans SC5314
Database: Gene Ontology annotations
Description: Catalysis of the reaction: deamido-NAD+ + L-glutamine + ATP + H2O = L-glutamate + AMP + diphosphate + NAD+ + H+.
Identifier: GO:0003952
Synonyms: NAD synthase (glutamine-hydrolyzing) activity
Parent terms: is a carbon-nitrogen ligase activity, with glutamine as amido-N-donor
Aspect: molecular function
Evidence codes: IBA biological aspect of ancestor; ISA sequence alignment

Genes annotated directly (1):
- CAALFM_C201530CA (glutamine-dependent NAD(+) synthetase): enables, ISA PMID:17425674; IBA
